# obsessive-compulsive behavior

Organism: Homo sapiens
Source: Harmonizome dataset HPO Gene-Disease Associations
Set type: phenotype
Association: gene-phenotype associations by mapping disease genes to disease phenotypes
Measurement: association by data aggregation

Genes (36):
- HDAC4 (histone deacetylase 4)
- GTF2I (general transcription factor IIi)
- TBX1 (T-box transcription factor 1)
- GTF2IRD1 (GTF2I repeat domain containing 1)
- HDAC8 (histone deacetylase 8)
- TTC19 (tetratricopeptide repeat domain 19)
- COASY (Coenzyme A synthase)
- TBL2 (transducin beta like 2)
- AFF2 (ALF transcription elongation factor 2)
- OCRL (OCRL inositol polyphosphate-5-phosphatase)
- SLITRK1 (SLIT and NTRK like family member 1)
- BAZ1B (bromodomain adjacent to zinc finger domain 1B)
- SMC1A (structural maintenance of chromosomes 1A)
- ADNP (activity dependent neuroprotector homeobox)
- RFC2 (replication factor C subunit 2)
- ELN (elastin)
- DRD2 (dopamine receptor D2)
- CRKL (CRK like proto-oncogene, adaptor protein)
- MED12 (mediator complex subunit 12)
- SMC3 (structural maintenance of chromosomes 3)
- SETD5 (SET domain containing 5)
- SGCE (sarcoglycan epsilon)
- LIMK1 (LIM domain kinase 1)
- EHMT1 (euchromatic histone lysine methyltransferase 1)
- FMR1 (fragile X messenger ribonucleoprotein 1)
- BCR (BCR activator of RhoGEF and GTPase)
- PAH (phenylalanine hydroxylase)
- CLIP2 (CAP-Gly domain containing linker protein 2)
- MAPK1 (mitogen-activated protein kinase 1)
- RAD21 (RAD21 cohesin complex component)
- PANK2 (pantothenate kinase 2)
- NIPBL (NIPBL cohesin loading factor)
- CHD7 (chromodomain helicase DNA binding protein 7)
- DMPK (DM1 protein kinase)
- SEMA3E (semaphorin 3E)
- ALMS1 (ALMS1 centrosome and basal body associated protein)

Link: http://compbio.charite.de/hpoweb/showterm?id=HP:0000722
